LAMA2 (Homo sapiens): relations recorded in curated interaction databases

LAMA2 interacts with ANKRD40 (IntAct/BioGRID) [PMID 30021884]; DAG1 (BIND/BioGRID/HPRD) [PMID 7925941, 15210115]; GSK3B (IntAct) [PMID 16959574]; H1-1 (IntAct/BioGRID) [PMID 30021884]; H1-2 (IntAct/BioGRID) [PMID 30021884]; H1-5 (IntAct/BioGRID) [PMID 30021884]; H2BC9 (IntAct/BioGRID) [PMID 30021884]; H3-7 (BioGRID) [PMID 30021884]; H3C13 (IntAct) [PMID 30021884]; H3C14 (IntAct) [PMID 30021884]; H3C15 (IntAct) [PMID 30021884]; KIF23 (BioGRID) [PMID 31586073]; LAMB1 (HPRD) [PMID 10225960]; LAMC3 (HPRD) [PMID 10225960]; MAPKAPK2 (BioGRID) [PMID 12582162]; MEX3A (BioGRID) [PMID 32792503]; PIGR (BioGRID) [PMID 34638806]; PLEKHA4 (BioGRID) [PMID 31091453]; PRKAA1 (IntAct) [PMID 19914239]; RPSA (HPRD) [PMID 11054877]; SMC6 (IntAct/BioGRID) [PMID 26496610]; SNAPIN (IntAct/BioGRID) [PMID 23414517]; TEPSIN (IntAct/BioGRID) [PMID 26496610]; TRIM63 (IntAct/BioGRID) [PMID 23414517]; TSC1 (BioGRID) [PMID 12147258].
LAMA2 interacts with YWHAB (IntAct/BioGRID) [PMID 12364343, 12468542, 12582162].
LAMA2 is in a complex with LAMB1 (IntAct) [PMID 14681455, 17453709]; LAMB2 (IntAct) [PMID 14681455, 17453709]; LAMC1 (IntAct) [PMID 14681455, 17453709]; LAMC3 (IntAct) [PMID 14681455, 17453709].